# -

Organism: Drosophila melanogaster
Source: TFLink, small-scale evidence

Targets (1):
- TkR86C (Tachykinin-like receptor at 86C): electrophoretic mobility shift assay [REDfly]; PMID 20965965, 7547478
